# IMP dehydrogenase activity

Organism: Aspergillus nidulans FGSC A4
Source: Gene Ontology annotations
Aspect: molecular function
Evidence codes: IEA electronic annotation

Catalysis of the reaction: inosine 5'-phosphate + NAD+ + H2O = xanthosine 5'-phosphate + NADH + H+.

Genes annotated directly (2):
- ANIA_10476 (putative IMP dehydrogenase): enables, IEA
- ANIA_11238 (uncharacterized protein): enables, IEA

Identifier: GO:0003938
Parent terms: is a oxidoreductase activity, acting on the CH-OH group of donors, NAD or NADP as acceptor
